Organism: Homo sapiens
Source: Harmonizome dataset InterPro Predicted Protein Domain Annotations
Set type: protein domain
Association: protein-protein domain associations by sequence similarity to domain signatures
Measurement: association by computational motif search

Genes (8):
BIRC2, BIRC3, BIRC5, BIRC6, BIRC7, BIRC8, NAIP, XIAP

Gene set: Baculoviral inhibition of apoptosis protein repeat
Link: https://www.ebi.ac.uk/interpro/entry/IPR001370
